# ubiquitin conjugating enzyme activity (GO:0061631)

Organism: Caenorhabditis elegans
Source: WormEnrichr library Coexpression Predicted GO Molecular Function 2018
Set type: genes predicted for the term from their co-expression with genes already linked to it

Genes (63):
anat-1, apc-11, ari-1.2, arx-7, asd-1, atg-18, ceh-21, cfim-1, cks-1, cyb-1, cyb-3, cyn-11, dhfr-1, dlc-1, dpy-30, elof-1, ensa-1, gnrr-2, his-72, htz-1, lgg-2, lsy-22, mdt-18, mei-1, mxl-1,
ned-8, orc-2, otub-1, pcn-1, pmlr-1, ran-1, rbm-22, rbx-1, rfc-3, rnp-3, rpa-2, rpb-10, rpb-12, rpb-6, rpb-7, rpb-9, rsp-2, rsp-3, rsp-4, rsp-6, rsp-8, saps-1, snap-1, snr-1, snr-3,
snr-5, snrp-3, ssup-72, str-136, str-97, sur-6, szy-2, T07F10.3, tbb-2, ubc-18, ubc-9, unc-108, Y52B11A.4
